mitochondrial respiratory chain complex assembly (GO:0033108)
Homo sapiens, miEAA, GO Annotations indirect mature

microRNAs (81):
- hsa-miR-10a-5p
- hsa-miR-1226-5p
- hsa-miR-124-3p
- hsa-miR-125a-5p
- hsa-miR-129-1-3p
- hsa-miR-129-2-3p
- hsa-miR-1304-5p
- hsa-miR-136-5p
- hsa-miR-155-5p
- hsa-miR-15a-5p
- hsa-miR-16-5p
- hsa-miR-181a-5p
- hsa-miR-181b-5p
- hsa-miR-181c-5p
- hsa-miR-181d-5p
- hsa-miR-1915-5p
- hsa-miR-199a-5p
- hsa-miR-199b-5p
- hsa-miR-219b-3p
- hsa-miR-2682-3p
- hsa-miR-26b-5p
- hsa-miR-296-5p
- hsa-miR-302b-5p
- hsa-miR-302c-5p
- hsa-miR-302d-5p
- hsa-miR-302f
- hsa-miR-30c-5p
- hsa-miR-3116
- hsa-miR-3126-5p
- hsa-miR-3152-5p
- hsa-miR-335-3p
- hsa-miR-33b-3p
- hsa-miR-34a-5p
- hsa-miR-362-5p
- hsa-miR-3672
- hsa-miR-3690
- hsa-miR-378a-3p
- hsa-miR-4282
- hsa-miR-4302
- hsa-miR-4312
- hsa-miR-4427
- hsa-miR-4510
- hsa-miR-4633-5p
- hsa-miR-4638-3p
- hsa-miR-4676-5p
- hsa-miR-4743-5p
- hsa-miR-4781-3p
- hsa-miR-484
- hsa-miR-5008-5p
- hsa-miR-500b-5p
- hsa-miR-501-5p
- hsa-miR-515-3p
- hsa-miR-515-5p
- hsa-miR-519e-3p
- hsa-miR-519e-5p
- hsa-miR-575
- hsa-miR-6089
- hsa-miR-6127
- hsa-miR-6129
- hsa-miR-6130
- hsa-miR-6133
- hsa-miR-6505-3p
- hsa-miR-653-5p
- hsa-miR-6715b-3p
- hsa-miR-6724-5p
- hsa-miR-6734-5p
- hsa-miR-6761-5p
- hsa-miR-6765-5p
- hsa-miR-6773-5p
- hsa-miR-6781-3p
- hsa-miR-6807-5p
- hsa-miR-6819-3p
- hsa-miR-6834-5p
- hsa-miR-6836-3p
- hsa-miR-6864-3p
- hsa-miR-6875-5p
- hsa-miR-6877-3p
- hsa-miR-8055
- hsa-miR-873-3p
- hsa-miR-874-5p
- hsa-miR-877-3p
